AMER1
Homo sapiens, miEAA, miRTarBase mature

microRNAs (87):
- hsa-miR-6825-5p
- hsa-miR-6081
- hsa-miR-4637
- hsa-miR-15a-5p
- hsa-miR-4536-5p
- hsa-miR-4784
- hsa-miR-567
- hsa-miR-323a-5p
- hsa-miR-548d-3p
- hsa-miR-6883-5p
- hsa-miR-544a
- hsa-miR-5011-5p
- hsa-miR-574-5p
- hsa-miR-3148
- hsa-miR-484
- hsa-miR-29a-3p
- hsa-miR-8068
- hsa-miR-548z
- hsa-miR-6756-3p
- hsa-miR-16-5p
- hsa-miR-4716-3p
- hsa-miR-548ac
- hsa-miR-6794-5p
- hsa-miR-548ah-3p
- hsa-miR-15b-5p
- hsa-miR-1277-5p
- hsa-miR-656-3p
- hsa-miR-34b-3p
- hsa-miR-6132
- hsa-miR-625-5p
- hsa-miR-6510-5p
- hsa-miR-6836-5p
- hsa-miR-6738-3p
- hsa-miR-548bb-3p
- hsa-miR-4632-5p
- hsa-miR-548am-3p
- hsa-miR-7843-5p
- hsa-miR-29c-3p
- hsa-miR-548h-3p
- hsa-miR-6716-5p
- hsa-miR-6879-5p
- hsa-miR-410-3p
- hsa-miR-6783-5p
- hsa-miR-7106-5p
- hsa-miR-149-3p
- hsa-miR-6824-5p
- hsa-miR-214-3p
- hsa-miR-599
- hsa-miR-3150b-3p
- hsa-miR-6867-5p
- hsa-miR-195-5p
- hsa-miR-548x-3p
- hsa-miR-761
- hsa-miR-548j-3p
- hsa-miR-3130-3p
- hsa-miR-876-3p
- hsa-miR-4436b-3p
- hsa-miR-4790-3p
- hsa-miR-548aq-3p
- hsa-miR-29b-3p
- hsa-miR-147a
- hsa-miR-361-3p
- hsa-miR-6818-5p
- hsa-miR-190a-3p
- hsa-miR-6165
- hsa-miR-34c-3p
- hsa-miR-6785-5p
- hsa-miR-5010-3p
- hsa-miR-548aj-3p
- hsa-miR-6888-5p
- hsa-miR-765
- hsa-miR-4441
- hsa-miR-548ae-3p
- hsa-miR-3127-3p
- hsa-miR-3679-3p
- hsa-miR-4728-5p
- hsa-miR-3924
- hsa-miR-223-5p
- hsa-miR-6845-5p
- hsa-miR-297
- hsa-miR-873-5p
- hsa-miR-511-3p
- hsa-miR-3619-5p
- hsa-miR-6762-5p
- hsa-miR-3120-3p
- hsa-miR-4793-3p
- hsa-miR-6735-5p
